Organism: Danio rerio
Source: Alliance of Genome Resources disease annotations
Evidence codes: IEA electronic annotation

Associated genes (1):
- med12 (mediator complex subunit 12): implicated via orthology, IEA based on MED12 (Hsa)

Disease: syndromic X-linked intellectual disorder Lujan-Fryns-type
A syndromic X-linked intellectual disability that is characterized by a tall, marfanoid stature, distinct facial dysmorphism and behavioral problems and that has material basis in hemizygous mutation in the MED12 gene on chromosome Xq13. Opitz-Kaveggia syndrome is an allelic disorder with an overlapping phenotype.
Identifier: DOID:0080985
Synonyms: Lujan-Fryns syndrome; Lujan syndrome; Marfanoid habitus, mild general hypotonia, hypernasal voice, normal testicular size, and distinct craniofacial anomalies; MRXSLF; syndromic X-linked intellectual developmental disorder, Lujan-Fryns type; X-Linked Intellectual Deficit with Marfanoid Habitus
Parent terms: is a syndromic X-linked intellectual disability; is a X-linked recessive disease; is a Marfan syndrome; is a Craniofacial Abnormalities
